PMC11202101__F1
Homo sapiens, Harmonizome dataset PFOCR Pathway Figure Associations 2024

Interleukin-17 signaling pathway (Kyoto Encyclopedia of Genes and Genomes (KEGG) ID: Human (Homo sapiens), hsa04657) (Pathway Figure Optical Character Recognition, )

Study: PMC11202101
Link: https://pfocr.wikipathways.org/figures/PMC11202101__F1.html
Set type: pathway
Association: protein-pathway associations extracted from figures in published literature
Measurement: association by literature curation

Genes (14):
APP, CCL20, CD4, CXCL2, CXCL5, CXCL8, ELL, FADD, MALL, S100A7, TAB2, TH, TNF, TRADD
